Organism: Candida albicans SC5314
Source: Gene Ontology annotations
Aspect: cellular component
Evidence codes: IBA biological aspect of ancestor; IDA direct assay; IEA electronic annotation

Genes annotated directly (15):
- ARP7: part of, IDA PMID:33151931
- ARP9 (Arp9p): part of, IDA PMID:33151931; IBA
- NPL6 (Npl6p): part of, IDA PMID:33151931; IBA
- NRI1: part of, IDA PMID:33151931
- NRI2: part of, IDA PMID:33151931
- RSC2: part of, IDA PMID:33151931; IBA
- RSC4: part of, IDA PMID:33151931; IBA
- RSC58: part of, IDA PMID:33151931; IBA
- RSC8: part of, IDA PMID:33151931
- RSC9: part of, IDA PMID:33151931
- SFH1: part of, IDA PMID:33151931; IBA
- SNF12: part of, IDA PMID:33151931
- SNF2 (SWI/SNF catalytic subunit): part of, IEA
- SNF5 (Snf5p): part of, IBA
- STH1: part of, IDA PMID:33151931

GO term: RSC-type complex
A SWI/SNF-type complex that contains a bromodomain containing-protein, such as yeast Rsc1 or Rsc4 or mammalian PB1/BAF180. The RSC complex is generally recruited to RNA polymerase III promoters and is specifically recruited to RNA polymerase II promoters by transcriptional activators and repressors; it is also involved in non-homologous end joining.
Identifier: GO:0016586
Synonyms: PBAF complex; Polybromo- and BAF containing complex; SWI/SNF complex B
Parent terms: is a SWI/SNF superfamily-type complex
